# ethanolaminephosphotransferase activity (GO:0004307)

Organism: Mus musculus
Source: miEAA, GO Annotations indirect mature

microRNAs (8):
mmu-miR-136-5p, mmu-miR-24-3p, mmu-miR-30e-5p, mmu-miR-324-3p, mmu-miR-326-3p, mmu-miR-330-5p, mmu-miR-340-5p, mmu-miR-697
